Organism: Homo sapiens
Source: ChEA3 tissue library, cervix
Content: genes co-expressed with the factor in samples of this tissue

Co-expressed genes (300):
EHF, RAPGEF5, RIPK4, FAT2, FRMD6, GRHL2, LAD1, KRT19, SERPINE1, SPINT1, EFNB1, SFN, TACSTD2, CTNND1, INAVA, TMEM54, ANKRD65, CAPN1, TMEM171, ESRP1, NTF4, GNA15, MDFI, NECTIN1, ATP8B1,
RAB19, KRT5, DSC3, FAM111A, AXL, IFFO2, PROM2, NMNAT2, KRT16P6, GALNT18, TP63, EDARADD, AFAP1L2, SPINT2, CDC42EP5, SMC1B, GPR68, EPHA1, IRF6, GALNT12, ACTN1, DGKA, ASB2, CBLC, CRYBG1,
KCNS1, RIN3, IL24, ITGA3, ETS1, WNT10A, CAB39, ZNF185, KLF7, SOX15, ATP11B, AL590763.16, MICALL1, CYP4F11, AFAP1L1, MAST4, ANXA8, F11R, ENC1, HK1, DEF6, ANXA8L1, SLC2A9, CAV1, PAK6,
RP11-615I2.3, PPP4R4, FUT8, LCN2, SDC1, SMURF2, TMEM40, SLFN13, CDC42BPG, MTSS1, SLC16A2, KRT14, BBOX1, BMAL2, PALM2AKAP2, RAP2B, GALNT14, HCG4, TMBIM1, GCNT1, CNTNAP3P2, TNC, SRC, TJP2, RGS12,
THBD, CYP2J2, SEMA7A, CDC50B, YWHAZ, PDLIM4, PRIMA1, CAV2, ZFP36L2, PPP4R1, PTPN1, SOWAHB, SHROOM2, IGF2BP2, RNF152, STON2, KLHL36, KIAA1217, KLF7P1, PSMC1P10, GOLT1A, IRX4, COL17A1, EXOC6B, SH3RF2,
TC2N, WNT7A, C1orf74, BCL2L1, P2RY2, STMN3, LRRC8A, NIPAL3, CD82, SYCP2, CTAGE8, NDST1, LIMK2, APLN, BLCAP, FXYD3, PLXNA2, GALNT3, PPARD, BIRC2, REPS1, CCK, CDH3, SERPINB7, FKBP1A,
KLRG2, RNF19B, PKP1, RPL29P19, C1orf116, JAG1, KLK8, VWA2, GAPDHP54, WTAPP1, IRF5, MARCHF4, KRT6A, RAB22A, TFCP2L1, CGB7, PYGB, SOX9, RYR1, IGFBPL1, BNC1, ALCAM, VANGL2, MAPK13, FBLIM1,
GPSM3, NHLRC1, VWA1, RUNX2, GSTP1, HEPHL1, EPHB2, DSG3, RP5-1050K3.3, ZFP36L1, ADAM19, MICAL2, GJB3, DLC1, ANO9, EMP1, KDF1, CXorf49, CXorf49B, ELK3, MBOAT2, ITCH, DLL1, RP11-5A11.2, TMEM125,
DLK2, ADRB2, PSMA2P2, DLG1, GRHL3, ARHGEF5, KB-1562D12.2, TTC9, MAJIN, PEAR1, NGFR, INSYN2B, IL36G, SOX30, BCL11B, VOPP1, RELL1, PDP1, BTBD7, TINAGL1, SAMD9, OVOL2, EPCAM, GCK, XDH,
CLDN7, CDH1, KRT6B, PRSS8, SHB, CD2AP, NPBWR1, PTK7, SERPINB13, CLCA2, LRATD1, MACROH2A2, RAC2, CHMP3, LAMB3, UBA6, PTPN20, SACK1B, RAB25, FOXD1, SH2B3, PAX8, CLIP4, FAM219A, C6orf132,
ACTR2, ITGB4, CAPN2, N4BP1, ABLIM3, PDLIM1, AKR1E2, ARL4C, GBP6, HMGN2P10, PCLO, PEA15, PTPN12, KRTAP2-3, ASAP2, PGM2, TPT1P5, ARF6, ARHGAP29, FAM20C, CDS1, PHYHIPL, NHSL1, LHX5, KISS1,
ZNF518B, APCDD1L, DLST, ZFYVE9P2, ITGA6, AMN, TNFRSF6B, PAK2, TBC1D2, ACSS1, C22orf23, CLDN1, B3GNT3, MCC, RXRA, PLAAT1, PLEKHG5, SUSD4, EHHADH, CAMK2N1, UGCG, RP11-486B10.4, SP6, SPTLC2, TCAM1P

Transcription factor: IKZF2 (IKAROS family zinc finger 2)
